GO term: phosphatidylcholine binding
Species: Gallus gallus
Database: Gene Ontology annotations
Description: Binding to a phosphatidylcholine, a glycophospholipid in which a phosphatidyl group is esterified to the hydroxyl group of choline.
Identifier: GO:0031210
Parent terms: is a phospholipid binding; is a cation binding; is a quaternary ammonium group binding
Aspect: molecular function
Evidence codes: IBA biological aspect of ancestor; IEA electronic annotation; ISS sequence or structural similarity

Genes annotated directly (5):
- JCHAIN (joining chain of multimeric IgA and IgM): contributes to, IEA
- PCTP (phosphatidylcholine transfer protein): enables, IBA; IEA
- PITPNB (phosphatidylinositol transfer protein beta): enables, IBA; IEA
- PITPNM1 (phosphatidylinositol transfer protein membrane associated 1): enables, IBA; IEA
- RPE65 (RPE65, retinoid isomerohydrolase): enables, ISS

Genes annotated directly: enables, IEA (11):
- ABCA1 (ATP binding cassette subfamily A member 1)
- APOA4 (apolipoprotein A4)
- APOA5 (apolipoprotein A5)
- CHMP2A (charged multivesicular body protein 2A)
- CHMP3 (charged multivesicular body protein 3)
- GPR12 (G protein-coupled receptor 12)
- NF1 (neurofibromin 1)
- PLTP (phospholipid transfer protein)
- RASGRP1 (RAS guanyl releasing protein 1)
- SCARB2 (scavenger receptor class B member 2)
- VDAC2 (voltage dependent anion channel 2)

Genes annotated directly: enables, IBA (6):
- CETP (cholesteryl ester transfer protein)
- ESYT1 (extended synaptotagmin 1)
- ESYT3 (extended synaptotagmin 3)
- PCYT1B (phosphate cytidylyltransferase 1, choline, beta)
- PITPNA (phosphatidylinositol transfer protein alpha)
- PITPNM2 (phosphatidylinositol transfer protein membrane associated 2)
